Organism: Saccharomyces cerevisiae S288C
Source: Gene Ontology annotations
Aspect: biological process
Evidence codes: IDA direct assay; IEA electronic annotation; IMP mutant phenotype

Genes annotated directly (3):
- SSY5 (Ssy5p): involved in, IMP PMID:29661936
- PSD1 (phosphatidylserine decarboxylase 1): involved in, IDA PMID:25829489; IEA
- PSD2 (phosphatidylserine decarboxylase 2): involved in, IEA

GO term: protein autoprocessing
Processing which a protein carries out itself. This involves actions such as the autolytic removal of residues to generate the mature form of the protein.
Identifier: GO:0016540
Parent terms: is a protein processing
